Organism: Homo sapiens
Source: Harmonizome dataset HMDB Metabolites of Enzymes
Set type: metabolite
Association: protein-metabolite associations by manual literature curation
Measurement: association by literature curation

Genes (34):
- APOA1 (apolipoprotein A1)
- APOA4 (apolipoprotein A4)
- APOA5 (apolipoprotein A5)
- APOB (apolipoprotein B)
- APOC3 (apolipoprotein C3)
- APOE (apolipoprotein E)
- CD36 (CD36 molecule (CD36 blood group))
- CEL (carboxyl ester lipase)
- CES1 (carboxylesterase 1)
- CETP (cholesteryl ester transfer protein)
- CPT1A (carnitine palmitoyltransferase 1A)
- CPT1B (carnitine palmitoyltransferase 1B)
- CPT2 (carnitine palmitoyltransferase 2)
- DGAT1 (diacylglycerol O-acyltransferase 1)
- DGAT2 (diacylglycerol O-acyltransferase 2)
- LIPA (lipase A, lysosomal acid type)
- LIPC (lipase C, hepatic type)
- LIPE (lipase E, hormone sensitive type)
- LIPF (lipase F, gastric type)
- LIPG (lipase G, endothelial type)
- LPL (lipoprotein lipase)
- MGLL (monoglyceride lipase)
- MOGAT1 (monoacylglycerol O-acyltransferase 1)
- MOGAT2 (monoacylglycerol O-acyltransferase 2)
- MOGAT3 (monoacylglycerol O-acyltransferase 3)
- MTTP (microsomal triglyceride transfer protein)
- P4HB (prolyl 4-hydroxylase subunit beta)
- PLB1 (phospholipase B1)
- PNLIP (pancreatic lipase)
- PNLIPRP1 (pancreatic lipase related protein 1)
- PNLIPRP2 (pancreatic lipase related protein 2 (gene/pseudogene))
- PNPLA3 (patatin like domain 3, 1-acylglycerol-3-phosphate O-acyltransferase)
- PNPLA4 (patatin like domain 4, phospholipase and triacylglycerol lipase)
- SLC27A1 (solute carrier family 27 member 1)

Gene list: TG(22:0/20:2n6/14:1(9Z))
Link: http://www.hmdb.ca/metabolites/HMDB46683
